Organism: Mus musculus
Source: MSigDB 2026.2.Mm, GO biological process

Members (51):
Bag5, Bag6, Caml, Cbx4, Ccar2, Clec16a, Csnk2a2, Csnk2b, Ddrgk1, Eif3h, Fbxo32, Fbxo38, Fbxw7, Fhit, Gipc1, Gsk3b, Hfe, Hsp90ab1, Igf2bp2, Kat2a, Klhl40, Map1a, Mapk3, Mtm1, N4bp1,
Nop53, Ogt, Pabpn1l, Park7, Pbk, Phf20l1, Rbx1, Rpl11, Rybp, Senp1, Shh, Smarcc1, Stk33, Styx, Taf9, Tlk2, Trim39, Ttc36, Ubxn1, Uchl5, Usp26, Usp38, Usp5, Usp7, Usp9x,
Wac

Gene set: GOBP_NEGATIVE_REGULATION_OF_PROTEASOMAL_UBIQUITIN_DEPENDENT_PROTEIN_CATABOLIC_PROCESS
negative regulation of proteasomal ubiquitin-dependent protein catabolic process
Exact source: GO:0032435
